Organism: Rattus norvegicus
Source: miEAA, Published expressed tissue mature

microRNAs (279):
rno-let-7a-1-3p, rno-let-7a-5p, rno-let-7b, rno-let-7b-3p, rno-let-7c-5p, rno-let-7d, rno-let-7d-3p, rno-let-7e, rno-let-7f-5p, rno-let-7i, rno-miR-1-3p, rno-miR-1-5p, rno-miR-100-5p, rno-miR-101a-3p, rno-miR-101b-3p, rno-miR-103-3p, rno-miR-106b-5p, rno-miR-107-3p, rno-miR-10a-5p, rno-miR-10b-5p, rno-miR-1188-3p, rno-miR-1224, rno-miR-124-3p, rno-miR-124-5p, rno-miR-1249,
rno-miR-125a-3p, rno-miR-125a-5p, rno-miR-125b-5p, rno-miR-126a-3p, rno-miR-126a-5p, rno-miR-127-3p, rno-miR-127-5p, rno-miR-128-2-5p, rno-miR-128-3p, rno-miR-129-1-3p, rno-miR-129-2-3p, rno-miR-129-5p, rno-miR-130a-3p, rno-miR-132-3p, rno-miR-133b-3p, rno-miR-135a-5p, rno-miR-135b-5p, rno-miR-136-3p, rno-miR-136-5p, rno-miR-137-3p, rno-miR-138-2-3p, rno-miR-138-5p, rno-miR-139-3p, rno-miR-139-5p, rno-miR-140-3p,
rno-miR-140-5p, rno-miR-142-3p, rno-miR-143-3p, rno-miR-145-5p, rno-miR-146a-5p, rno-miR-146b-5p, rno-miR-148b-3p, rno-miR-150-5p, rno-miR-151-5p, rno-miR-152-3p, rno-miR-153-3p, rno-miR-154-3p, rno-miR-154-5p, rno-miR-15b-5p, rno-miR-16-5p, rno-miR-17-5p, rno-miR-181a-1-3p, rno-miR-181a-5p, rno-miR-181b-5p, rno-miR-181c-5p, rno-miR-181d-5p, rno-miR-185-5p, rno-miR-186-5p, rno-miR-190a-5p, rno-miR-191a-3p,
rno-miR-192-5p, rno-miR-193a-3p, rno-miR-194-5p, rno-miR-1949, rno-miR-195-5p, rno-miR-199a-3p, rno-miR-199a-5p, rno-miR-19a-3p, rno-miR-19b-3p, rno-miR-204-3p, rno-miR-204-5p, rno-miR-206-3p, rno-miR-20a-5p, rno-miR-20b-5p, rno-miR-21-5p, rno-miR-210-3p, rno-miR-211-5p, rno-miR-212-3p, rno-miR-214-3p, rno-miR-218a-5p, rno-miR-219a-2-3p, rno-miR-219a-5p, rno-miR-22-3p, rno-miR-22-5p, rno-miR-221-3p,
rno-miR-223-3p, rno-miR-23a-3p, rno-miR-23b-3p, rno-miR-24-2-5p, rno-miR-24-3p, rno-miR-25-3p, rno-miR-26a-5p, rno-miR-26b-5p, rno-miR-27a-3p, rno-miR-27b-3p, rno-miR-28-5p, rno-miR-290, rno-miR-296-5p, rno-miR-298-5p, rno-miR-2985, rno-miR-299a-5p, rno-miR-29a-3p, rno-miR-29a-5p, rno-miR-29b-3p, rno-miR-29c-3p, rno-miR-29c-5p, rno-miR-300-3p, rno-miR-300-5p, rno-miR-301a-3p, rno-miR-3085,
rno-miR-30a-3p, rno-miR-30a-5p, rno-miR-30b-3p, rno-miR-30b-5p, rno-miR-30c-1-3p, rno-miR-30c-2-3p, rno-miR-30c-5p, rno-miR-30d-5p, rno-miR-30e-3p, rno-miR-30e-5p, rno-miR-31a-5p, rno-miR-320-3p, rno-miR-322-3p, rno-miR-322-5p, rno-miR-323-3p, rno-miR-324-3p, rno-miR-324-5p, rno-miR-325-3p, rno-miR-325-5p, rno-miR-326-3p, rno-miR-328a-3p, rno-miR-328b-3p, rno-miR-329-3p, rno-miR-33-3p, rno-miR-33-5p,
rno-miR-330-3p, rno-miR-331-3p, rno-miR-331-5p, rno-miR-335, rno-miR-337-3p, rno-miR-337-5p, rno-miR-338-3p, rno-miR-338-5p, rno-miR-340-3p, rno-miR-340-5p, rno-miR-341, rno-miR-342-3p, rno-miR-342-5p, rno-miR-344a-3p, rno-miR-345-5p, rno-miR-347, rno-miR-34a-3p, rno-miR-34a-5p, rno-miR-34b-5p, rno-miR-34c-5p, rno-miR-350, rno-miR-352, rno-miR-3544, rno-miR-3547, rno-miR-3549,
rno-miR-3558-3p, rno-miR-3559-5p, rno-miR-3573-3p, rno-miR-3584-5p, rno-miR-3588, rno-miR-361-3p, rno-miR-361-5p, rno-miR-362-3p, rno-miR-365-3p, rno-miR-369-3p, rno-miR-369-5p, rno-miR-370-3p, rno-miR-374-5p, rno-miR-376a-3p, rno-miR-376a-5p, rno-miR-376b-3p, rno-miR-376b-5p, rno-miR-376c-3p, rno-miR-377-3p, rno-miR-378a-3p, rno-miR-378a-5p, rno-miR-379-3p, rno-miR-379-5p, rno-miR-380-3p, rno-miR-381-3p,
rno-miR-381-5p, rno-miR-382-3p, rno-miR-382-5p, rno-miR-383-5p, rno-miR-384-3p, rno-miR-384-5p, rno-miR-409a-3p, rno-miR-409a-5p, rno-miR-410-3p, rno-miR-411-3p, rno-miR-411-5p, rno-miR-421-3p, rno-miR-423-5p, rno-miR-425-5p, rno-miR-431, rno-miR-433-3p, rno-miR-433-5p, rno-miR-434-3p, rno-miR-434-5p, rno-miR-448-3p, rno-miR-450a-5p, rno-miR-451-5p, rno-miR-455-3p, rno-miR-455-5p, rno-miR-466b-2-3p,
rno-miR-466b-3p, rno-miR-466b-5p, rno-miR-483-3p, rno-miR-484, rno-miR-485-5p, rno-miR-487b-3p, rno-miR-488-3p, rno-miR-490-3p, rno-miR-490-5p, rno-miR-494-3p, rno-miR-495, rno-miR-496-3p, rno-miR-497-5p, rno-miR-499-5p, rno-miR-500-3p, rno-miR-505-3p, rno-miR-505-5p, rno-miR-532-3p, rno-miR-532-5p, rno-miR-539-5p, rno-miR-541-5p, rno-miR-542-3p, rno-miR-542-5p, rno-miR-543-3p, rno-miR-551b-3p,
rno-miR-582-3p, rno-miR-582-5p, rno-miR-592, rno-miR-598-3p, rno-miR-652-3p, rno-miR-652-5p, rno-miR-664-3p, rno-miR-665, rno-miR-667-3p, rno-miR-672-5p, rno-miR-674-3p, rno-miR-702-3p, rno-miR-758-3p, rno-miR-770-3p, rno-miR-7a-1-3p, rno-miR-7a-5p, rno-miR-7b, rno-miR-872-5p, rno-miR-874-3p, rno-miR-92a-3p, rno-miR-93-5p, rno-miR-96-5p, rno-miR-98-5p, rno-miR-99a-3p, rno-miR-99a-5p,
rno-miR-99b-3p, rno-miR-99b-5p, rno-miR-9a-3p, rno-miR-9a-5p

microRNA set: Cerebellum
